Organism: Rattus norvegicus
Source: Rat Genome Database disease ontology annotations
Evidence codes: ISO sequence orthology

Genes annotated directly (1):
- Iqcn (IQ motif containing N): ISO from OMIM; ISO from ClinVar PMID:25741868

Disease: spermatogenic failure 78
A spermatogenic failure characterized by sperm with abnormal acrosome structure due to a manchette assembly defect that has material basis in homozygous mutation in the IQCN gene on chromosome 19p13.11.
Identifier: DOID:0070577
Synonyms: SPGF78
Parent terms: is a autosomal recessive disease; is a spermatogenic failure
